Organism: Homo sapiens
Source: DSigDB
Evidence: approved drug, ChEMBL activity

Targets (1):
- EHMT2 (euchromatic histone lysine methyltransferase 2): Potency 44668.4 nM

Compound: methimazole
